microRNA set: GO0004553 hydrolase activity hydrolyzing o glycosyl compounds
Species: Homo sapiens
Database: miEAA, miRWalk GO mature

microRNAs (17):
hsa-let-7b-5p, hsa-let-7e-5p, hsa-miR-103a-3p, hsa-miR-122-5p, hsa-miR-1260b, hsa-miR-149-5p, hsa-miR-15a-5p, hsa-miR-16-5p, hsa-miR-210-3p, hsa-miR-25-3p, hsa-miR-26b-5p, hsa-miR-34a-5p, hsa-miR-421, hsa-miR-484, hsa-miR-769-3p, hsa-miR-93-5p, hsa-miR-98-5p
